intestinal stem cell homeostasis
Bos taurus, Gene Ontology annotations

Any biological process involved in the maintenance of the steady-state number of intestinal stem cells within a population of cells.

Identifier: GO:0036335
Parent terms: is a homeostasis of number of cells
Aspect: biological process
Evidence codes: IEA electronic annotation; ISS sequence or structural similarity

Genes annotated directly (5):
- LOC507201 (phospholipase A2, group IIA (platelets, synovial fluid)): involved in, ISS
- LPCAT3 (lysophosphatidylcholine acyltransferase 3): involved in, IEA; ISS
- NOD2 (nucleotide binding oligomerization domain containing 2): involved in, ISS
- TMEM63B (transmembrane protein 63B): involved in, IEA
- ZNHIT1 (zinc finger HIT-type containing 1): involved in, ISS; IEA
